PMC4346612-ncomms7351-s3.xlsx-DOWN In Luminal Vs myo-HUGO Name
Homo sapiens, Enrichr library Rummagene signatures

Study: PMC4346612
Set type: gene sets mined from supplementary tables of open-access papers
Resource: https://rummagene.com/

Labelled down (230):
TENM4, TENM2, ATP2C2, FEN1, ATG4C, TRIM52, NPY, OR10G4, GNAQ, MYADM, ZNF213, ZNF846, CHEK1, OR5AC1, OR10G7, DLG5, TMCO5A, CDHR4, MBTPS1, TMCO6, FASTKD2, RIPK1, P2RY10, RIMBP2, UBE2L5,
TP53BP2, NPFFR2, TARS1, CACUL1, ANKRD13D, TMEM71, TRRAP, LACTB, JKAMP, ARPC5, RCSD1, GGACT, CYP2S1, DYNC1LI1, NRIP2, UNC50, OR2D3, MINPP1, SAYSD1, DCST1, FUNDC1, LYPLA1, ABCG2, C8B, WDR55,
SLCO5A1, EYA4, R3HCC1L, UBL7, SCN5A, TMEM254, RAB36, PRKAG2, OR10G9, PDZD8, TBC1D4, WDR75, PCF11, PTPRG, AKR7A3, PPP2CA, RAB8B, PGLYRP4, ERGIC1, ACOT2, IMMP2L, BCL9, TTL, CYB5R4, WSCD1,
SLC38A4, TOGARAM1, APIP, NECTIN2, SLC3A1, OR5K3, CBFA2T2, MAP4K5, GABPA, PHETA2, SUSD5, ADAMTS1, PIGS, VAC14, TBX22, KIF21A, TENT4A, DENND4B, PYGL, PTPN18, CEP85L, NDRG2, CHST3, SLC45A2, MAN2A1,
DNAAF8, BUD13, AKR7L, DCP1B, ODAD2, H2BW1, FUBP1, CHST9, AKR1D1, SLC6A12, SACK1E, SERTM1, DNAJB9, S1PR2, CATSPERT, ARL8A, GPD1L, TRPC4, LDLRAD3, ITGAX, EYA3, LRRC37A3, ZNF607, SH2D1B, CD74,
AKAP12, M6PR, ARB2A, LCE1E, TAGLN, FXYD6, OR10G8, CPNE5, CSTF1, GPR176, PAX3, OR1L6, LCE1C, LIPG, CMYA5, HMGA2, IGSF9, UNC45A, TLR2, CEP89, RBMS1, OR1L4, PRKCSH, TLL2, TMEM225,
NME8, INO80E, IL6ST, TBCE, CLDN2, LSM5, TMX1, AKR7A2, FREM1, MTMR1, FSTL1, GEMIN6, SPEN, CFAP46, IQCK, WDR35, USP11, RIT2, TP53RK, RASSF9, CMTM2, TGFA, LRRC37A, LRRC37A2, ATF7IP2,
LRRC37B, PPY, NUS1, ARHGAP26, TMEM101, CD5L, MRPL39, SIN3A, POFUT2, GADD45G, KCNJ15, KRT76, TMEM25, FOXO6, CASTOR3P, TEX19, CBX4, TSPAN31, SYT13, ERICH1, UBE2L3, DONSON, PPDPF, SPATA20, DTNA,
DRAXIN, CDC25B, BRI3BP, SLC2A8, CASTOR2, ACOT1, IL22RA2, RNF217, MAN2A2, FXYD6P3, SPRYD3, IGF2BP3, NUDT15, LCE1B, ACTL6B, CAV2, OLFM3, ZFTRAF1, SYN2, DSG1, ZNF428, ARHGEF15, NARS1, CLCN6, MMP23B,
EPB41L4A, CPLX2, GTSE1, UGGT1, PRKAG3
